# spironolactone pharmacodynamics pathway

Organism: Rattus norvegicus
Source: Rat Genome Database Pathway Ontology annotations
Evidence codes: ISO sequence orthology

The pathway of spironolactone-target interaction and of the biochemical or physiological responses to drug. The drug inhibits the effects of aldosterone by competing with its receptor. Genetic variations can cause differences in the response of the organism to the drug.

Genes annotated directly: ISO from SMPDB (33):
Atp1a3, Atp1b4, Slc12a3, Slc7a6, Slc7a5, Slc1a1, Scnn1g, Slc12a1, Aqp2, Atp1a4, Slc7a7, Slc7a9, Scnn1a, Aqp1, Aqp3, Scnn1b, Atp1a2, Atp1b1, Slc38a4, Atp1a1, Slc6a20a, Atp1b3, Slc3a2, Slc3a1, Atp1b2,
Slc14a2, Slc22a2, Clcnka, Slc12a6, Fxyd2, Slc7a8, Slc22a6, Nr3c2

Identifier: PW:0001824
Parent terms: is a spironolactone drug pathway
